# NONMMUG010529

Organism: Mus musculus
Source: miEAA, NPInter mature

microRNAs (4):
- mmu-miR-665-3p
- mmu-miR-5624-3p
- mmu-miR-615-3p
- mmu-miR-6540-5p
